Organism: Homo sapiens
Source: Harmonizome dataset Pathway Commons Protein-Protein Interactions
Set type: interacting protein
Association: protein-protein associations from low-throughput or high-throughput protein-protein interaction data
Measurement: association by data aggregation

Genes (859):
AARS1, AASDHPPT, ABCD1, ABCF1, ABCF3, ACLY, ACOT8, ACTB, ACTG1, ACTG2, ACTL6A, ACTN1, ACTN2, ACTN3, ACTN4, ACTR1A, ACTR2, ADK, ADNP, AFG2A, AFG3L2, AGPAT5, AHCY, AHNAK, AIMP1,
AKAP8, ALAD, ALDH18A1, ALDH1L2, ALDH2, ALDH7A1, ANAPC1, ANAPC2, ANAPC7, ANKRD28, ANKRD44, ANKRD52, ANLN, ANXA11, ANXA7, AP1B1, AP2B1, AP3B1, APEH, ARCN1, ARFIP1, ARGLU1, ARHGAP4, ARHGEF1, ARHGEF2,
ARHGEF7, ARID1A, ATAD1, ATAD3A, ATAD3C, ATG7, ATL3, ATP1A1, ATP1A2, ATP1A3, ATP1A4, ATP2A1, ATP2A2, ATP2A3, ATP2B1, ATP2B2, ATP2B3, ATP2B4, ATP4A, ATP5F1B, ATP6V1A, ATP6V1B2, ATP6V1H, ATXN10, ATXN7L2,
ATXN7L3, ATXN7L3B, AURKB, BABAM2, BAG6, BAZ1A, BCAS2, BCLAF1, BID, BRD2, BRD4, BRD7, BRD8, BTAF1, BTG3, BUB1, BUB1B, BUB3, BZW1, BZW2, C2CD5, CAMK2D, CAND1, CANX, CAP1,
CAPG, CAPN2, CAPZA1, CAPZA2, CARD10, CARD9, CARS1, CAT, CCNB1, CCT2, CCT3, CCT4, CCT5, CCT6A, CCT7, CCT8, CDC16, CDC20, CDC23, CDC27, CDC37, CDC5L, CDC73, CDK9, CDKN2AIP,
CHD1L, CHD8, CHEK1, CHERP, CHI3L1, CHMP1B, CKAP4, CKAP5, CKB, CLASP1, CLGN, CLINT1, CLTC, CNOT1, CNOT11, CNOT12, CNOT2, CNOT3, CNOT6, CNOT6L, CNOT7, CNOT8, CNOT9, COLGALT1, COPA,
COPB1, COPB2, COPE, COPG1, COPG2, COPS5, CORO7, CPSF2, CPSF3, CPSF6, CPSF7, CPT1A, CSDE1, CSE1L, CSTF3, CTNNA1, CTNND1, CTPS1, CTPS2, CUL1, CUL4A, CUL4B, CWC15, CYFIP1, CYFIP2,
CYRIA, CYRIB, DARS1, DCTN2, DDB1, DDOST, DDX17, DDX19A, DDX19B, DDX21, DDX39A, DDX39B, DDX3X, DDX41, DDX42, DDX47, DDX5, DDX6, DEDD, DEPDC7, DHCR24, DHCR7, DHX15, DHX30, DHX9,
DIAPH1, DIDO1, DLST, DMAP1, DNAJA1, DNAJA2, DNAJC9, DNM1, DNM1L, DNM2, DNM3, DOCK5, DOCK8, DPYSL2, DRG1, DSP, DTYMK, DYNC1H1, DYNC1I2, DYNC1LI1, DYNC1LI2, ECT2, EDC4, EEF1A1, EEF1D,
EEF1G, EEF2, EFTUD2, EHD1, EHD4, EHMT1, EIF2B4, EIF2D, EIF2S3, EIF3B, EIF3D, EIF3F, EIF3G, EIF3H, EIF3I, EIF4A1, EIF4A2, EIF4A3, EIF4B, EIF4E, EIF4G1, EIF4G2, EIF4G3, EIF5B, ELAVL1,
ELF2, ELMO2, ELP1, ENAH, ENY2, EPAS1, EPB41L3, EPPK1, EPS8L2, ERAL1, ERCC1, ERCC6L, ERGIC3, ERLIN1, ERLIN2, ESYT1, ESYT2, ETF1, ETV6, EWSR1, EXOC2, EXOC4, EXOC5, EXOC7, EXOSC10,
FAF1, FAF2, FANCD2, FANCI, FAR1, FASN, FDFT1, FEN1, FERMT1, FHL2, FHOD1, FKBP8, FUS, GALK1, GAPDH, GARS1, GART, GATAD2A, GCN1, GEMIN4, GEMIN6, GFPT1, GFPT2, GLA, GMPS,
GNA12, GNA13, GNAI2, GNAI3, GNAL, GNAO1, GNAS, GNAT3, GNB3, GOLGB1, GPS2, GRK2, GRK3, GSDME, GTF2I, GTF3C2, GTF3C5, GTPBP1, GULP1, HADHA, HADHB, HARS1, HAT1, HAUS7, HBS1L,
HDAC1, HDAC2, HDLBP, HEATR3, HECW2, HELLS, HIC2, HIP1R, HIRA, HLTF, HNRNPA2B1, HNRNPC, HNRNPD, HNRNPF, HNRNPH1, HNRNPK, HNRNPM, HNRNPR, HNRNPU, HSD17B4, HSP90AA1, HSP90AA2P, HSP90AA4P, HSP90AB1, HSP90AB2P,
HSP90AB4P, HSP90B1, HSPA12A, HSPA4, HSPA5, HSPA6, HSPA8, HSPA9, HSPB1, HSPD1, HUWE1, IARS1, IDH1, IDH2, IGF2BP1, IGF2BP2, IGF2BP3, IKBIP, IKBKB, IKBKG, ILF2, ILKAP, IMMT, IMPDH2, INTS1,
INTS3, INTS6, INTS8, IPO5, IPO7, IPO8, IPO9, IQGAP1, ITGB2, ITPK1, KANSL1, KARS1, KAT2A, KCTD12, KDM1A, KHDRBS1, KHSRP, KIF11, KIF21A, KIF2C, KIF4A, KIF5A, KIF5B, KIF5C, KIF7,
KLC1, KLHL23, KNL1, KNTC1, KPNA2, KPNB1, KTN1, LANCL1, LARP1, LARS1, LAS1L, LCP1, LENG9, LIMS1, LMAN2, LMNA, LMO7, LPCAT1, LPCAT2, LRPPRC, LRRC1, LRRC40, LRRC8C, LRWD1, LYN,
M6PR, MACF1, MAD1L1, MAGEE2, MAP2K4, MAP2K7, MAP7, MAPK1, MARK2, MARS1, MATR3, MCM2, MCM4, MCM6, MDN1, MED12, MED12L, MED16, MED4, MELK, MOGS, MOV10, MPP2, MRE11, MSH2,
MSH6, MTA2, MTA3, MTREX, MVP, MYBBP1A, MYH9, MYO15B, MYO1E, MYO1F, NACC1, NAT10, NBN, NCAPD2, NCAPG, NCAPH, NCKAP1L, NCOR1, NCSTN, NDC80, NDUFS1, NEK9, NELFB, NF1, NFKB2,
NIBAN1, NIBAN2, NIPBL, NOMO1, NONO, NPM1, NRDC, NRG1, NSF, NSUN5, NUCLEOLIN, NUDC, NUDT21, NUF2, NUP107, NUP155, NUP93, OBI1, OGDH, OGDHL, OLA1, OPLAH, ORC2, ORC3, OTULINL,
OXSR1, P4HB, PABPC1, PABPC3, PABPC4, PAICS, PAIP1, PAK4, PAN2, PARP1, PARVA, PARVB, PCBP1, PCBP2, PCNT, PDCD6IP, PDHA1, PDHB, PDIA6, PDLIM7, PELO, PFDN2, PFDN5, PFDN6, PFKL,
PFKM, PFKP, PHB2, PHGDH, PICALM, PKM, PKN2, PLAA, PLEC, PLIN3, PLK1, PLOD1, PLRG1, PLS1, PLS3, PNN, POFUT2, POLD1, POLR1C, POLR3D, POLR3E, PPA2, PPFIA1, PPM1D, PPP1CA,
PPP1CB, PPP1CC, PPP2CB, PPP2R1A, PPP2R2A, PPP6C, PPP6R1, PPP6R2, PPT1, PRCC, PREPL, PRKACA, PRKACB, PRKAG1, PRKCD, PRKDC, PRMT1, PRMT5, PRP4K, PRPF19, PRPF3, PRPF6, PRPF8, PRR4, PSMC1,
PSMC2, PSMC3, PSMC4, PSMC5, PSMC6, PSMD1, PSMD11, PSMD12, PSMD13, PSMD14, PSMD2, PSMD3, PSMD6, PSMD7, PSTPIP2, PTBP1, PTBP2, PTBP3, PTK2B, PUM1, PYCR2, QARS, RACGAP1, RACK1, RAD18,
RAD50, RALY, RANBP2, RANGAP1, RARS1, RAVER1, RBBP4, RBBP5, RBBP7, RBM17, RBM39, RBM4, RBM45, RBM7, RBMX, RC3H1, RC3H2, RCOR1, RFC2, RFC3, RFC4, RFC5, RFX1, RFX5, RIF1,
RNF130, RNF17, RNF32-DT, RNH1, RNPEP, ROCK2, RPL13, RPL22, RPL24, RPL31, RPLP0, RPS13, RPS6KA1, RPS6KA2, RPS6KA3, RPS6KA4, RPS6KB2, RRM1, RTCB, RUVBL1, RUVBL2, RXRB, SART1, SART3, SCAF8,
SCAMP3, SCCPDH, SCFD2, SCRIB, SCYL1, SCYL2, SDHA, SEC23A, SEC23B, SEC24C, SEC63, SEH1L, SENP3, SEPTIN9, SERBP1, SERPINB8, SERPINH1, SETX, SF3A1, SF3A2, SF3A3, SF3B1, SF3B2, SF3B3, SFI1,
SFPQ, SFXN3, SGF29, SH3BP1, SHC1, SHROOM3, SIN3A, SIRT1, SLC1A5, SLC25A12, SLC25A13, SLC25A24, SLC3A2, SLC7A5, SMARCA5, SMARCAD1, SMARCB1, SMARCC1, SMARCC2, SMARCD1, SMARCE1, SMC1A, SMC2, SMC3, SMC4,
SMCHD1, SMN2, SNAPC4, SND1, SNRNP200, SNRNP40, SNRNP70, SNRPA, SNRPA1, SNRPD1, SNRPD3, SNRPE, SNW1, SNX12, SNX2, SPEN, SPTAN1, SPTBN1, SQOR, SREK1, SRP54, SRP68, SRP72, SRPRA, SRRM1,
SRSF1, SRSF4, SRSF7, SSUH2, STAB1, STAG2, STAT3, STK24, STOML2, STXBP2, SUGT1, SUMO1, SUN2, SUPT16H, SUPT20H, SUPT3H, SUPT7L, SURF4, SYMPK, SYNCRIP, TADA1, TADA2B, TADA3, TAF15, TAF5L,
TAF6L, TAF9, TANC2, TARDBP, TARS1, TBL1XR1, TCP1, TECR, THAP1, THRAP3, TIAL1, TIMM50, TLN1, TLN2, TMOD3, TMPO, TNFAIP2, TNPO1, TNPO2, TNRC6C, TOB1, TOB2, TPP1, TPR, TPX2,
TRAP1, TRIM21, TRIM28, TRIP13, TRMT1L, TRRAP, TRUB1, TSG101, TTF2, TUBA1C, TUBA4A, TUBAL3, TUBB, TUBB1, TUBB3, TUBB4A, TUBB4B, TUBB8, TUBG1, TUBGCP2, TUBGCP3, TUBGCP4, TUFM, TWF1, U2AF1,
U2AF2, U2SURP, UBA1, UBA5, UBA7, UBC, UBE2M, UBE2N, UBE2S, UBE3C, UBL4A, UBN1, UCHL5, UMPS, UNC45A, UPF1, UPF2, UQCRC2, USO1, USP10, USP15, USP22, USP24, USP27X, USP39,
VARS1, VCP, VDAC2, VIM, VPS33A, VPS33B, VPS35, VPS36, VPS51, WASHC5, WDR18, WDR33, WDR77, WRNIP1, XPO1, XPO4, XPO5, XPO7, XPOT, XRCC4, XRCC5, XRCC6, XRN2, YBX1, YBX3,
YEATS4, YLPM1, YWHAE, ZBTB7C, ZC3HC1, ZCCHC3, ZMPSTE24, ZNF638, ZWILCH

Gene list: CNOT10
CCR4-NOT transcription complex, subunit 10.  (NCBI Entrez Gene Database, 25904)
Link: http://www.ncbi.nlm.nih.gov/gene/25904
